Organism: Rattus norvegicus
Source: Alliance of Genome Resources disease annotations
Evidence codes: IEA electronic annotation

Associated genes (1):
- Neb (nebulin): implicated via orthology, IEA based on NEB (Hsa)

Disease: arthrogryposis multiplex congenita-6
An arthrogryposis multiplex congenita characterized by congenital joint contractures, dysmorphic facial features, distal skeletal anomalies with clenched hands and clubfeet, and edema with fetal hydrops and that has material basis in homozygous or compound heterozygous mutation in the NEB gene on chromosome 2q23.
Identifier: DOID:0070336
Synonyms: AMC6
Parent terms: is a arthrogryposis multiplex congenita
